stomach (part 2 of 7)
Mus musculus, Alliance of Genome Resources curated wild-type expression

Identifier: EMAPA:17021
Parent terms: part of gut; part of foregut
Child terms with annotated genes: stomach mesenchyme (111); stomach epithelium (249); stomach mesentery (498); stomach vascular element (3); stomach glandular region (60); stomach proventricular region (76); stomach pyloric region (464); stomach fundus (463); stomach lumen (7); body of stomach (6); stomach cardiac region (8); stomach region (599); stomach wall (114); stomach muscularis externa (14); limiting ridge of stomach (1)
Aspect: anatomical structure
Further genes annotated only to more specific terms: 475

Genes expressed here, continued:
- Elk3: (TS22, RNA in situ) PMID:14681479
- Rtn1: (TS23, RNA in situ) PMID:21267068
- Cnr1: (TS28, knock-in reporter) PMID:24194600
- Tmem184b: (TS28, knock-in reporter) PMID:24194600
- Coq7 (demethyl-Q 7): (TS28, northern) PMID:11585841
- Enoph1: (TS22, RNA in situ) PMID:14681479
- Acap1: (TS28, RT-PCR) PMID:27330119; (TS28, knock-in reporter) PMID:24194600
- Tra2a: (TS28, knock-in reporter) PMID:24194600
- Rab38: (TS23, RNA in situ) PMID:21267068
- Shtn1: (TS23, RNA in situ) PMID:21267068
- Th: (TS22, RNA in situ) PMID:14681479
- Mtmr7: (TS23, RNA in situ) PMID:21267068; (TS22, RNA in situ) PMID:14681479
- Cfap68: (TS28, knock-in reporter) PMID:24194600
- Lrp4 (low density lipoprotein receptor-related protein 4): (TS26, RT-PCR) PMID:30352686
- Pms1: (TS28, knock-in reporter) PMID:24194600
- Kyat1: (TS22, RNA in situ) PMID:14681479; (TS23, RNA in situ) PMID:21267068
- Marcksl1: (TS22, RNA in situ) PMID:14681479
- Dnajc22: (TS23, RNA in situ) PMID:21267068
- Abcc4: (TS22, RNA in situ) PMID:14681479
- Septin7: (TS22, RNA in situ) PMID:14681479
- Hpn: (TS23, RNA in situ) PMID:21267068; (TS28, RT-PCR) PMID:12744720
- Arid3a: (TS28, knock-in reporter) PMID:24194600
- F2r: (TS28, northern) PMID:15457341
- Trpm1: (TS28, knock-in reporter) PMID:24194600
- Med11: (TS28, knock-in reporter) PMID:24194600
- Avpi1: (TS23, RNA in situ) PMID:21267068
- Rapsn: (TS28, knock-in reporter) PMID:24194600
- Cib1: (TS28, knock-in reporter) PMID:24194600
- Raver1: (TS28, northern) PMID:16051233
- Kiss1r: (TS28, knock-in reporter) PMID:24194600
- Poglut2: (TS28, RT-PCR) PMID:11167020
- Ntf3: (TS25, knock-in reporter) PMID:20387078; (TS22, RNA in situ) PMID:14681479
- Cyp2u1: (TS28, knock-in reporter) PMID:24194600
- Cab39l: (TS28, knock-in reporter) PMID:24194600
- Snai2: (TS23, RNA in situ) PMID:21267068; (TS28, knock-in reporter) PMID:24194600
- Llgl1: (TS22, RNA in situ) PMID:14681479
- Dixdc1: (TS28, northern) PMID:15857680; (TS28, RT-PCR) PMID:15857680
- Itch: (TS28, knock-in reporter) PMID:24194600
- Siglec15 (sialic acid binding Ig-like lectin 15): (TS28, RT-PCR) PMID:30833750
- Otx1: (TS22, RNA in situ) PMID:14681479; (TS22, RNA in situ) PMID:17953485
- Pycr2: (TS22, RNA in situ) PMID:14681479
- Cped1: (TS23, RNA in situ) PMID:21267068
- Kpna4: (TS22, RNA in situ) PMID:14681479
- Adora1: (TS28, knock-in reporter) PMID:24194600
- Atic: (TS22, RNA in situ) PMID:14681479
- Bhlhe22: (TS22, RNA in situ) PMID:14681479
- Bckdhb (branched chain ketoacid dehydrogenase E1, beta polypeptide): (TS22, RNA in situ) PMID:14681479
- H4c11: (TS27, RT-PCR) PMID:21605641; (TS28, RT-PCR) PMID:21605641
- Atp5pf: (TS28, RT-PCR) PMID:12466854; (TS22, RNA in situ) PMID:14681479
- H1f10: (TS21, immunohistochemistry) PMID:28766996; (TS28, knock-in reporter) PMID:24194600; 1 more
- Ctdsp1: (TS28, knock-in reporter) PMID:24194600
- Dnase1l2: (TS28, knock-in reporter) PMID:24194600
- Veph1: (TS28, RT-PCR) PMID:15388229
- Frs2: (TS28, knock-in reporter) PMID:24194600; (TS28, western) PMID:19187780; 1 more
- Slc41a1: (TS28, knock-in reporter) PMID:24194600
- Uck2: (TS22, RNA in situ) PMID:14681479
- Arnt: (TS23, RNA in situ) PMID:12502753; (TS28, northern) PMID:8657146; 3 more
- Ets2: (TS22, northern) PMID:7689222; (TS23, northern) PMID:7689222; 2 more
- Gata1: (TS22, RNA in situ) PMID:14681479
- Cs: (TS22, RNA in situ) PMID:17626619; (TS22, RNA in situ) PMID:14681479
- Dph1: (TS22, RT-PCR) PMID:11527402; (TS28, northern) PMID:11527402
- Gpd2 (glycerol phosphate dehydrogenase 2, mitochondrial): (TS22, RNA in situ) PMID:14681479
- Slc2a1: (TS23, RNA in situ) PMID:21267068
- Gm6676: (TS23, RNA in situ) PMID:21267068
- Slc25a35: (TS28, knock-in reporter) PMID:24194600
- Pax4: (TS21, RT-PCR) PMID:16971476
- Mapkapk3: (TS23, RNA in situ) PMID:21267068
- Lrch1: (TS28, knock-in reporter) PMID:24194600
- Cdan1: (TS28, knock-in reporter) PMID:24194600
- St6galnac5: (TS22, RNA in situ) PMID:14681479
- Gars1: (TS22, RNA in situ) PMID:14681479
- Rbm22: (TS28, knock-in reporter) PMID:24194600
- Postn (periostin, osteoblast specific factor): (TS28, knock-in reporter) PMID:24194600
- Iho1: (TS28, knock-in reporter) PMID:24194600
- Fam120b: (TS28, knock-in reporter) PMID:24194600
- Prpf38b: (TS28, knock-in reporter) PMID:24194600
- Ccr7: (TS28, RT-PCR)
- Tmem161b: (TS28, knock-in reporter) PMID:24194600
- Efna5: (TS22, RNA in situ) PMID:14681479
- Mllt3: (TS28, knock-in reporter) PMID:24194600
- Heyl: (TS25, RNA in situ) PMID:11044625; (TS28, knock-in reporter) PMID:24194600
- Ankfy1: (TS28, knock-in reporter) PMID:24194600
- Prss32: (TS28, RT-PCR) PMID:14583634
- Ehbp1l1 (EH domain binding protein 1-like 1): (TS23, RNA in situ) PMID:21267068
- Krt18: (TS23, RNA in situ) PMID:21267068
- Ccnl2: (TS22, RNA in situ) PMID:14681479
- Dgkq (diacylglycerol kinase, theta): (TS25, RNA in situ) PMID:24079595; (TS25, immunohistochemistry) PMID:24079595; 1 more
- Tomm6: (TS28, knock-in reporter) PMID:24194600
- Ppp2r1a: (TS22, RNA in situ) PMID:14681479
- Brpf3: (TS24, knock-in reporter) PMID:26677226
- Sgca: (TS23, RNA in situ) PMID:25091331; (TS20, RNA in situ) PMID:25091331; 1 more
- Itga4: (TS28, immunohistochemistry) PMID:7526952
- Fyn: (TS22, RNA in situ) PMID:14681479
- Stim1: (TS28, RT-PCR) PMID:27399837
- Ccn2: (TS23, RNA in situ) PMID:21267068
- Rxfp4: (TS28, knock-in reporter) PMID:24194600
- Abca1: (TS26, western) PMID:24293640; (TS28, knock-in reporter) PMID:24194600
- Snrnp200: (TS28, knock-in reporter) PMID:24194600
- Slc13a1: (TS28, RT-PCR) PMID:31202927; (TS22, RNA in situ) PMID:14681479
- Gm3099: (TS23, RNA in situ) PMID:21267068
- Gabarapl2: (TS28, knock-in reporter) PMID:24194600
- Tmed3: (TS28, knock-in reporter) PMID:24194600
- Lrrn3: (TS23, RNA in situ) PMID:21267068
- Ppt1: (TS22, RNA in situ) PMID:14681479
- Isca1: (TS28, knock-in reporter) PMID:24194600
- Stmn2: (TS23, RNA in situ) PMID:21267068
- Spata24: (TS28, knock-in reporter) PMID:24194600
- Polk (polymerase (DNA directed), kappa): (TS28, northern) PMID:12509270
- Tbcb: (TS28, northern) PMID:17217416
- Chrna3: (TS23, RNA in situ) PMID:21267068
- Cnot7: (TS28, western) PMID:21741365
- Syt1: (TS23, RNA in situ) PMID:21267068; (TS22, RNA in situ) PMID:14681479
- Washc5 (WASH complex subunit 5): (TS23, RNA in situ) PMID:21267068
- Jph2: (TS28, northern) PMID:10949023
- Abcc9: (TS22, RNA in situ) PMID:14681479
- Ifitm1: (TS23, RNA in situ) PMID:21267068
- Thbs1: (TS28, knock-in reporter) PMID:24194600
- B3gnt2: (TS28, RT-PCR)
- Akap8: (TS22, RNA in situ) PMID:14681479
- Mib2: (TS28, northern) PMID:17987667
- Hif1a: (TS28, RNase protection) PMID:9558407
- Stil: (TS22, RNA in situ) PMID:14681479
- H2-T22: (TS23, RNA in situ) PMID:21267068
- Fzd10: (TS28, RT-PCR); (TS22, RNA in situ) PMID:14681479
- Hspa5 (heat shock protein family A (Hsp70) member 5): (TS28, knock-in reporter) PMID:24194600
- Adam21: (TS28, RT-PCR)
- Gsta1: (TS22, RNA in situ) PMID:14681479
- Galnt3: (TS22, RNA in situ) PMID:14681479
- Setd6: (TS28, knock-in reporter) PMID:24194600
- Arf1: (TS28, knock-in reporter) PMID:24194600
- Gpr35: (TS23, RNA in situ) PMID:21267068
- Prc1: (TS22, RNA in situ) PMID:14681479
- Tmod2: (TS28, knock-in reporter) PMID:24194600
- Toe1: (TS28, knock-in reporter) PMID:24194600
- Rabl6: (TS28, knock-in reporter) PMID:24194600
- Fosb: (TS28, knock-in reporter) PMID:24194600
- Suv39h1: (TS22, RNA in situ) PMID:14681479; (TS28, northern) PMID:11094092; 1 more
- Slit1: (TS28, RT-PCR) PMID:23161783; (TS27, RT-PCR) PMID:23161783; 4 more
- Elk1 (ETS transcription factor ELK1): (TS22, RNA in situ) PMID:14681479
- Hmga1: (TS17, RNA in situ) PMID:8957086; (TS23, RNA in situ) PMID:21267068; 3 more
- Ube3c: (TS28, knock-in reporter) PMID:24194600; (TS22, RNA in situ) PMID:14681479
- Appl1: (TS28, western) PMID:20665729
- Tafa1 (TAFA chemokine like family member 1): (TS28, knock-in reporter) PMID:24194600
- Stc1: (TS28, northern) PMID:9794484
- Prickle1: (TS28, RT-PCR) PMID:17868671
- Timp2 (tissue inhibitor of metalloproteinase 2): (TS28, RT-PCR) PMID:28077597; (TS28, northern) PMID:11052264
- Sumo3: (TS28, RT-PCR) PMID:12466854
- Lgals4: (TS28, northern) PMID:9446608; (TS23, RNA in situ) PMID:21267068
- Hoxa4: (TS23, RT-PCR) PMID:16971476; (TS20, RNA in situ) PMID:2576400; 6 more
- Edn1: (TS19, RNA in situ) PMID:8575440; (TS28, RT-PCR) PMID:10194519; 4 more
- Srp9: (TS28, knock-in reporter) PMID:24194600
- Rnf121: (TS28, knock-in reporter) PMID:24194600
- Tfrc: (TS23, RNA in situ) PMID:21267068; (TS17, western) PMID:40468068
- Tmem26 (transmembrane protein 26): (TS28, RT-PCR) PMID:21980401
- Rnf225: (TS28, knock-in reporter) PMID:24194600
- Btbd1 (BTB domain containing 1): (TS28, knock-in reporter) PMID:24194600
- Med13: (TS28, northern) PMID:12093747
- Ilrun: (TS28, knock-in reporter) PMID:24194600
- Smtn: (TS23, RNA in situ) PMID:21267068
- Atg13: (TS28, knock-in reporter) PMID:24194600
- Atp5pd: (TS22, RNA in situ) PMID:14681479
- Map3k8: (TS28, knock-in reporter) PMID:24194600
- Fitm2: (TS28, knock-in reporter) PMID:24194600
- Stmn4: (TS22, RNA in situ) PMID:14681479
- Nos1: (TS22, RNA in situ) PMID:14681479; (TS23, RNA in situ) PMID:21267068
- Dlx3: (TS22, RNA in situ) PMID:14681479
- Gabrp: (TS28, RT-PCR)
- C1rl: (TS28, knock-in reporter) PMID:24194600
- Cd38: (TS22, RNA in situ) PMID:14681479
- Hipk2: (TS22, RNA in situ) PMID:14681479; (TS28, RT-PCR) PMID:11798164
- Krt10 (keratin 10): (TS23, RNA in situ) PMID:21267068
- Sptbn2: (TS28, knock-in reporter) PMID:24194600
- Araf: (TS28, northern) PMID:1690378
- Atcay: (TS23, RNA in situ) PMID:21267068
- Rp9: (TS28, knock-in reporter) PMID:24194600
- Cpt2: (TS22, RNA in situ) PMID:14681479
- Acad9: (TS22, RNA in situ) PMID:14681479
- Ppm1l: (TS23, RNA in situ) PMID:21267068
- Grk5: (TS28, RT-PCR); (TS28, knock-in reporter) PMID:24194600
- Ube2a: (TS28, knock-in reporter) PMID:24194600
- Akt2: (TS27, western) PMID:16287854; (TS28, western) PMID:20665729
- Cldn10: (TS23, RT-PCR) PMID:22275141
- Tnrc6a: (TS22, RNA in situ) PMID:14681479
- Fgf8: (TS28, knock-in reporter) PMID:24194600; (TS20, RNA in situ) PMID:11960706
- Foxa1: (TS19, RNA in situ) PMID:8187630; (TS28, RNA in situ) PMID:8187630; 11 more
- C1ql3: (TS28, RT-PCR) PMID:20525073; (TS28, RT-PCR) PMID:21378161
- Trim29: (TS23, RNA in situ) PMID:21267068
- Id3 (inhibitor of DNA binding 3): (TS17, RNA in situ) PMID:8922523; (TS22, RNA in situ) PMID:7547505; 1 more
- Nfx1: (TS28, RT-PCR) PMID:12047746
- Myl9: (TS23, RNA in situ) PMID:21267068
- Zbed4: (TS28, knock-in reporter) PMID:24194600
- Tcf4 (transcription factor 4): (TS22, RNA in situ) PMID:14681479
- Lsr: (TS23, RNA in situ) PMID:21267068
- Edaradd: (TS23, RNA in situ) PMID:21267068
- Polr1d: (TS22, RNA in situ) PMID:14681479
- Kras: (TS27, RT-PCR) PMID:9362444; (TS27, RT-PCR) PMID:28117393; 6 more
- Panx3: (TS28, RT-PCR) PMID:31202927
- Cux1: (TS22, RNA in situ) PMID:14681479
- Vipr2: (TS22, RNA in situ) PMID:14681479
- Dnajb9: (TS22, RNA in situ) PMID:14681479
- Hmgcs1: (TS22, RNA in situ) PMID:14681479
- Mybbp1a: (TS22, RNA in situ) PMID:14681479; (TS23, RNA in situ) PMID:21267068
- Usp16: (TS28, RT-PCR) PMID:12466854
- Tmpo: (TS22, RNA in situ) PMID:14681479
- Rer1: (TS28, knock-in reporter) PMID:24194600
- Sptssb: (TS28, knock-in reporter) PMID:24194600
- Cd99l2: (TS28, northern) PMID:12706889; (TS28, RT-PCR) PMID:12706889
- Tac4: (TS28, RT-PCR) PMID:12383518
- Noc2l: (TS28, RT-PCR) PMID:16322561
- Khdc3: (TS28, northern) PMID:12787504
- Mal2: (TS23, RNA in situ) PMID:21267068
- Bmal1: (TS28, northern) PMID:9704006
- Pde7a: (TS22, RNA in situ) PMID:14681479
- Tmub2: (TS28, knock-in reporter) PMID:24194600
- Cd55: (TS28, knock-in reporter) PMID:24194600
- Tbck: (TS28, knock-in reporter) PMID:24194600
- Ugt1a6a: (TS23, RNA in situ) PMID:21267068; (TS22, RNA in situ) PMID:14681479
- Sgk3: (TS22, RNA in situ) PMID:14681479
- Pfkp: (TS22, RNA in situ) PMID:14681479; (TS22, RNA in situ) PMID:17626619; 1 more
- Rrp1b: (TS28, RT-PCR) PMID:12466854
- Ugt1a7c: (TS23, RNA in situ) PMID:21267068
- Tmem50b: (TS22, RNA in situ) PMID:14681479; (TS28, RT-PCR) PMID:12466854
- Gch1: (TS22, RNA in situ) PMID:14681479
- Acvr1b: (TS23, RNA in situ) PMID:21267068
- Ptp4a1: (TS23, RNA in situ) PMID:21267068
- Elf4: (TS23, RNA in situ) PMID:21267068; (TS22, RNA in situ) PMID:14681479
- Setd4: (TS28, RT-PCR) PMID:12466854
- Hsd17b10 (hydroxysteroid (17-beta) dehydrogenase 10): (TS22, RNA in situ) PMID:14681479
- Syt4: (TS22, RNA in situ) PMID:14681479
- Popdc1 (popeye domain cAMP effector 1): (TS28, knock-in reporter) PMID:24194600
- Runx2: (TS22, RNA in situ) PMID:14681479
- Mir200b: (TS23, RNA in situ) PMID:21267068
- Lyn: (TS28, knock-in reporter) PMID:24194600
- Hgd: (TS22, RNA in situ) PMID:14681479
- Marveld2: (TS28, knock-in reporter) PMID:24194600; (TS23, RNA in situ) PMID:21267068
- Gabrq: (TS28, RT-PCR)
- Abca12 (ATP-binding cassette, sub-family A member 12): (TS26, western) PMID:24293640; (TS28, RT-PCR) PMID:24293640
- Pycr1: (TS28, knock-in reporter) PMID:24194600
- Ivl: (TS28, knock-in reporter) PMID:24194600
- Runx1t1: (TS22, RNA in situ) PMID:14681479
- Pgd: (TS23, RNA in situ) PMID:21267068; (TS22, RNA in situ) PMID:14681479
- B3gnt5: (TS22, RNA in situ) PMID:14681479
- Pld1: (TS22, RNA in situ) PMID:14681479
- Oprm1: (TS25, RNA in situ) PMID:9502813
- Emc10: (TS28, knock-in reporter) PMID:24194600
- Hsd3b9: (TS22, RNA in situ) PMID:14681479
- Lcat: (TS22, RNA in situ) PMID:14681479
- Srm: (TS22, RNA in situ) PMID:14681479
- Pcsk9: (TS23, RNA in situ) PMID:21267068
- Kif4: (TS22, RNA in situ) PMID:14681479
- Myo18a: (TS28, RT-PCR) PMID:28077597
- Mtmr2 (myotubularin related protein 2): (TS28, RT-PCR)
- Hsf1: (TS28, knock-in reporter) PMID:24194600
- Zbtb7b: (TS23, RNA in situ) PMID:21267068
- Erc2: (TS23, RNA in situ) PMID:21267068
- Mif (macrophage migration inhibitory factor (glycosylation-inhibiting factor)): (TS22, RNA in situ) PMID:14681479
- Matcap2: (TS28, knock-in reporter) PMID:24194600
- Dusp9: (TS22, RNA in situ) PMID:14681479; (TS23, RNA in situ) PMID:21267068
- Nfat5: (TS28, knock-in reporter) PMID:24194600
- Sorbs1: (TS23, RNA in situ) PMID:21267068
- Ddit3: (TS28, knock-in reporter) PMID:24194600
- Map3k5: (TS22, RNA in situ) PMID:14681479
- Adgrd1 (adhesion G protein-coupled receptor D1): (TS28, RT-PCR) PMID:31202927
- Pdlim5: (TS23, RNA in situ) PMID:21267068
- Ptprd (protein tyrosine phosphatase receptor type D): (TS22, RNA in situ) PMID:14681479
- Efnb3: (TS22, RNA in situ) PMID:17953485
- Clcc1: (TS28, knock-in reporter) PMID:24194600
- Sdhd: (TS22, RNA in situ) PMID:17626619; (TS22, RNA in situ) PMID:14681479
- Popdc2: (TS28, RT-PCR) PMID:18189275
- Plekha8: (TS28, knock-in reporter) PMID:24194600
- Rad1: (TS28, knock-in reporter) PMID:24194600
- Tor1aip1: (TS28, knock-in reporter) PMID:24194600
- Scpep1: (TS23, immunohistochemistry) PMID:16461364; (TS20, immunohistochemistry) PMID:16461364; 1 more
- Slc4a10: (TS26, RNA in situ) PMID:15567717
- Tspan18 (tetraspanin 18): (TS28, knock-in reporter) PMID:24194600
- Bbox1: (TS28, knock-in reporter) PMID:24194600
- Rhox6: (TS25, RT-PCR) PMID:16971476; (TS18, RT-PCR) PMID:16971476; 2 more
- Cdh10: (TS22, RNA in situ) PMID:14681479
- Patz1: (TS17, RNA in situ) PMID:22886576; (TS22, RNA in situ) PMID:14681479; 2 more
- Pdlim7: (TS26, knock-in reporter) PMID:24278323
- Nudt5: (TS22, RNA in situ) PMID:14681479
- Otulin: (TS28, western) PMID:27523608
- Krt5: (TS28, knock-in reporter) PMID:24194600
- Spin1: (TS28, knock-in reporter) PMID:24194600
- Nr1d2 (nuclear receptor subfamily 1, group D, member 2): (TS22, RNA in situ) PMID:14681479
- Acp1: (TS22, RNA in situ) PMID:14681479
- Prkce: (TS21, immunohistochemistry) PMID:23639204
- Osbpl8: (TS28, RT-PCR) PMID:27399837
- Scube3: (TS17, RNA in situ) PMID:17258941
- Hace1: (TS28, knock-in reporter) PMID:24194600
- Stxbp1: (TS28, knock-in reporter) PMID:24194600
- Dcaf17: (TS23, RNA in situ) PMID:21267068
- Ctps1: (TS22, RNA in situ) PMID:14681479
- Tacstd2: (TS23, RNA in situ) PMID:21267068
- Eps8l2: (TS28, northern) PMID:14565974; (TS28, knock-in reporter) PMID:24194600; 2 more
- Naip1: (TS28, RT-PCR)
- Trib2: (TS28, knock-in reporter) PMID:24194600
- Fzd7: (TS19, RT-PCR) PMID:22266179; (TS21, RT-PCR) PMID:22266179; 1 more
- Dhx16: (TS28, knock-in reporter) PMID:24194600
- Atg4b: (TS28, knock-in reporter) PMID:24194600
- Polr3gl: (TS22, RNA in situ) PMID:14681479
- Gsdma2: (TS28, RT-PCR) PMID:17350798; (TS28, northern) PMID:17350798; 1 more
- Por: (TS22, RNA in situ) PMID:14681479; (TS21, RNA in situ) PMID:10633870
- Cluh: (TS23, RNA in situ) PMID:21267068
- Arhgap5 (Rho GTPase activating protein 5): (TS22, RNA in situ) PMID:14681479; (TS22, RNA in situ) PMID:17953485; 1 more
- Tuba1a: (TS27, northern) PMID:3839797; (TS28, northern) PMID:3839797
- Cyp19a1: (TS28, knock-in reporter) PMID:24194600
- Hpgds: (TS22, RNA in situ) PMID:14681479
- Ankmy2: (TS28, western) PMID:25077969
- Mapk6: (TS22, RNA in situ) PMID:14681479; (TS28, western) PMID:20956558
- Bdkrb1: (TS28, RT-PCR)
- Lgr5 (leucine rich repeat containing G protein coupled receptor 5): (TS28, RNA in situ) PMID:36070687
- H2-T10: (TS23, RNA in situ) PMID:21267068
- Amacr: (TS22, RNA in situ) PMID:14681479
- Mapk1: (TS22, RNA in situ) PMID:14681479
- Cxadr: (TS23, RNA in situ) PMID:21267068; (TS28, RT-PCR) PMID:12466854
- Adipor1: (TS28, knock-in reporter) PMID:24194600; (TS28, RT-PCR)
- Plcd1: (TS22, RNA in situ) PMID:14681479
- Zbtb20: (TS22, RNA in situ) PMID:14681479; (TS22, RNA in situ) PMID:17953485; 1 more
- Paox: (TS28, RT-PCR) PMID:12660232
- Mars1: (TS22, RNA in situ) PMID:14681479
- Penk: (TS22, RNA in situ) PMID:14681479; (TS28, knock-in reporter) PMID:24194600
- Cacng3: (TS28, RT-PCR)
- Cxcl9 (C-X-C motif chemokine ligand 9): (TS28, knock-in reporter) PMID:24194600
- Kcna5: (TS23, RNA in situ) PMID:21267068
- Cckar: (TS28, northern) PMID:10860839; (TS22, RT-PCR) PMID:10860839; 1 more
- Nf1: (TS18, immunohistochemistry) PMID:8314000
- Pnpo: (TS22, RNA in situ) PMID:14681479
- Ift70a2: (TS28, knock-in reporter) PMID:24194600
- Epb41: (TS28, knock-in reporter) PMID:24194600
- S1pr3: (TS28, northern) PMID:9931453
- Bub1b: (TS23, RNA in situ) PMID:21267068; (TS22, RNA in situ) PMID:14681479
- Cabp1: (TS28, knock-in reporter) PMID:24194600
- Rfx7 (regulatory factor X, 7): (TS22, RNA in situ) PMID:14681479; (TS28, knock-in reporter) PMID:24194600
- Rlbp1: (TS28, knock-in reporter) PMID:24194600
- Lix1: (TS22, RNA in situ) PMID:14681479
- Hspa13: (TS28, RT-PCR) PMID:12466854
- C1galt1: (TS23, RNA in situ) PMID:21267068; (TS22, RNA in situ) PMID:14681479
- Mtmr1: (TS22, RNA in situ) PMID:14681479; (TS28, RT-PCR)
- Zfp871: (TS28, knock-in reporter) PMID:24194600
- Mcam: (TS28, knock-in reporter) PMID:24194600
- Popdc3: (TS28, knock-in reporter) PMID:24194600
- Myorg: (TS28, knock-in reporter) PMID:24194600
- Shh: (TS22, RNA in situ) PMID:14681479; (TS20, RNA in situ) PMID:17962963; 8 more
- Fam220a: (TS28, northern) PMID:23917203; (TS28, western) PMID:23917203
- Snapc1: (TS28, knock-in reporter) PMID:24194600
- Grin1: (TS22, RNA in situ) PMID:14681479; (TS22, RNA in situ) PMID:17953485
- Kitl: (TS22, RNA in situ) PMID:14681479
- Mrgpre: (TS28, knock-in reporter) PMID:24194600
- Adamtsl5: (TS28, knock-in reporter) PMID:24194600
- Clec3b: (TS28, knock-in reporter) PMID:24194600
- Acvr2a: (TS21, RNA in situ) PMID:7821227; (TS20, RNA in situ) PMID:7821227
- Cdh6: (TS22, RNA in situ) PMID:14681479
- Gpx2: (TS22, RNA in situ) PMID:14681479; (TS23, RNA in situ) PMID:21267068
- Gcnt1: (TS22, RNA in situ) PMID:14681479
- Foxd3 (forkhead box D3): (TS22, RNA in situ) PMID:14681479
- Prdx2: (TS28, northern) PMID:9714804; (TS22, RNA in situ) PMID:14681479
- Cnot6: (TS22, RNA in situ) PMID:14681479; (TS28, western) PMID:21741365
- Slc19a1: (TS22, RNA in situ) PMID:14681479; (TS28, RT-PCR) PMID:12466854
- Icosl: (TS28, RT-PCR) PMID:12466854
- Sesn1: (TS28, knock-in reporter) PMID:24194600
- Gm10340: (TS23, RNA in situ) PMID:21267068
- Bdnf: (TS22, RNA in situ) PMID:17953485; (TS22, RNA in situ) PMID:14681479
- Ube2j1: (TS28, knock-in reporter) PMID:24194600
- Trip13: (TS28, knock-in reporter) PMID:24194600
- Slc15a3: (TS28, knock-in reporter) PMID:24194600
- Clmn: (TS23, RNA in situ) PMID:21267068
- Krit1: (TS20, RNA in situ) PMID:12204286; (TS17, RNA in situ) PMID:12204286; 2 more
- Rfx6 (regulatory factor X, 6): (TS28, knock-in reporter) PMID:24194600
- Hdac8 (histone deacetylase 8): (TS23, RNA in situ) PMID:21267068
- Sstr1 (somatostatin receptor 1): (TS28, RT-PCR)
- Cox15 (cytochrome c oxidase assembly protein 15): (TS28, knock-in reporter) PMID:24194600
- Tprg1l (transformation related protein 63 regulated 1 like): (TS28, RT-PCR) PMID:18256694
- Enpp5: (TS28, knock-in reporter) PMID:24194600
- Ddt: (TS28, knock-in reporter) PMID:24194600
- Chic2: (TS28, knock-in reporter) PMID:24194600
- Klf9: (TS28, knock-in reporter) PMID:24194600
- Pkd2: (TS28, western) PMID:10409293; (TS20, RNA in situ) PMID:9716661
- Elavl1: (TS28, western) PMID:11103939; (TS28, knock-in reporter) PMID:24194600
- Lgals6: (TS28, northern) PMID:9446608
- Slc46a3: (TS28, knock-in reporter) PMID:24194600
- Pvalb: (TS22, RNA in situ) PMID:14681479
- Pglyrp4: (TS28, RT-PCR) PMID:15177568
- Rps6ka2: (TS22, RNA in situ) PMID:14681479
- Cops2: (TS22, RNA in situ) PMID:14681479
- Ppip5k2 (diphosphoinositol pentakisphosphate kinase 2): (TS23, RNA in situ) PMID:21267068
- Rnf128: (TS22, RNA in situ) PMID:14681479
- Hddc3: (TS28, knock-in reporter) PMID:24194600
- Nr1d1: (TS28, knock-in reporter) PMID:24194600
- F2rl1: (TS28, RT-PCR) PMID:20152175; (TS28, knock-in reporter) PMID:24194600
- Galnt7: (TS22, RNA in situ) PMID:14681479; (TS23, RNA in situ) PMID:21267068
- Med14: (TS22, RNA in situ) PMID:14681479
- Pskh1: (TS28, knock-in reporter) PMID:24194600
- Npsr1: (TS28, knock-in reporter) PMID:24194600
- Crmp1 (collapsin response mediator protein 1): (TS23, RNA in situ) PMID:21267068
- 1700088E04Rik: (TS28, knock-in reporter) PMID:24194600
- Tmtc4: (TS28, knock-in reporter) PMID:24194600
- Mycl: (TS23, RNA in situ) PMID:21267068
- Foxc1: (TS28, RNase protection) PMID:9767123
- Ecm1: (TS28, knock-in reporter) PMID:24194600
- Aptx: (TS28, knock-in reporter) PMID:24194600
- Rfk: (TS22, RNA in situ) PMID:14681479
- Tnxb: (TS28, knock-in reporter) PMID:24194600
- Smad2: (TS20, immunohistochemistry) PMID:12799085; (TS17, immunohistochemistry) PMID:12799085
- Zscan26: (TS23, RNA in situ) PMID:21267068
- Crtap: (TS22, northern) PMID:10429950
- Ivd: (TS22, RNA in situ) PMID:14681479; (TS28, knock-in reporter) PMID:24194600
- Prkab1: (TS28, knock-in reporter) PMID:24194600
- Raf1: (TS28, RT-PCR) PMID:12133899; (TS28, northern) PMID:1690378
- Aldh7a1 (aldehyde dehydrogenase family 7, member A1): (TS22, RNA in situ) PMID:14681479
- Rundc3a: (TS23, RNA in situ) PMID:21267068
- Adissp: (TS28, knock-in reporter) PMID:24194600
- Aebp1: (TS22, RNA in situ) PMID:14681479
- Gm16434 (predicted gene 16434): (TS23, RNA in situ) PMID:21267068
- Etv5: (TS20, knock-in reporter) PMID:30923534
- Adcyap1r1: (TS28, knock-in reporter) PMID:24194600; (TS23, RNA in situ) PMID:21267068
- Esr1: (TS22, RNA in situ) PMID:14681479
- Bcl7b: (TS28, knock-in reporter) PMID:24194600
- Hamp2 (hepcidin antimicrobial peptide 2): (TS28, RT-PCR) PMID:18664504
- Plcg1: (TS22, RNA in situ) PMID:14681479
- Atp2c1: (TS28, northern) PMID:17597066
- Muc16: (TS28, immunohistochemistry) PMID:18637025
- Rpn1: (TS22, RNA in situ) PMID:14681479
- Npc2: (TS23, RNA in situ) PMID:21267068
- Slc40a1: (TS28, RT-PCR); (TS28, knock-in reporter) PMID:24194600
- Rab11fip4: (TS28, RT-PCR) PMID:17089410
- Ddrgk1: (TS28, knock-in reporter) PMID:24194600
- Vav2: (TS28, northern) PMID:8710375
- Hoxd4: (TS18, RT-PCR) PMID:16971476; (TS21, RT-PCR) PMID:16971476; 4 more
- Myo10: (TS28, northern) PMID:10799329
- Entpd4: (TS22, RNA in situ) PMID:14681479
- Nfia (nuclear factor I/A): (TS22, RNA in situ) PMID:14681479
- Fdxacb1: (TS28, knock-in reporter) PMID:24194600
- Nup37: (TS28, knock-in reporter) PMID:24194600
- Rab3ip: (TS28, knock-in reporter) PMID:24194600; (TS23, RNA in situ) PMID:21267068
- Akr1b1: (TS22, RNA in situ) PMID:14681479
- Chst15: (TS23, RNA in situ) PMID:21267068; (TS22, RNA in situ) PMID:14681479
- Nkx6-3: (TS28, RNA in situ) PMID:16326147; (TS27, RNA in situ) PMID:16326147; 2 more
- Flnc: (TS20, RNA in situ) PMID:10679933
- Timp1: (TS28, northern) PMID:11052264
- Chrdl1: (TS21, RNA in situ) PMID:11118896
- Slc39a2: (TS28, RT-PCR) PMID:14525987
- Plin4: (TS28, knock-in reporter) PMID:24194600
- Tnfrsf21: (TS23, RNA in situ) PMID:21267068
- Plpp6: (TS28, knock-in reporter) PMID:24194600
- Serpinb11: (TS28, RT-PCR) PMID:17562709
- Mpzl1: (TS28, knock-in reporter) PMID:24194600
- Trps1: (TS23, RNA in situ) PMID:21267068
- S1pr4: (TS28, RT-PCR)
- Slc7a8: (TS28, RT-PCR)
- Pde3a: (TS27, immunohistochemistry) PMID:28454120; (TS23, RNA in situ) PMID:21267068; 2 more
- Bacc1: (TS28, knock-in reporter) PMID:24194600
- Pdss2: (TS28, knock-in reporter) PMID:24194600
- Sobp: (TS28, RT-PCR) PMID:18579736
- Katnb1: (TS28, knock-in reporter) PMID:24194600
- Slc35b4: (TS28, knock-in reporter) PMID:24194600
- Cdc25a: (TS24, RNase protection) PMID:7635051; (TS21, RNase protection) PMID:7635051
- Tox3: (TS23, RNA in situ) PMID:21267068
- Nbr1: (TS28, knock-in reporter) PMID:24194600
- Hoxd3: (TS21, RT-PCR) PMID:16971476; (TS23, RNA in situ) PMID:21267068; 4 more
- Btbd3: (TS28, knock-in reporter) PMID:24194600
- Elof1: (TS28, knock-in reporter) PMID:24194600
- Tnni3: (TS22, RNA in situ) PMID:14681479
- Itga5: (TS23, RNA in situ) PMID:21267068
- Myocd: (TS21, RNA in situ) PMID:11439182; (TS21, RNA in situ) PMID:12397177; 5 more
- Art1: (TS22, RNA in situ) PMID:14681479
- Cnot8: (TS28, western) PMID:21741365
- Zfp811: (TS23, RNA in situ) PMID:21267068
- Samd9l: (TS28, RT-PCR) PMID:21412262; (TS28, knock-in reporter) PMID:21412262; 1 more
- Fgf11: (TS22, RNA in situ) PMID:14681479
- Pak1: (TS22, RNA in situ) PMID:14681479
- Lrp5: (TS28, RT-PCR); (TS22, RNA in situ) PMID:17953485; 1 more
- Cldn3: (TS23, RT-PCR) PMID:22275141; (TS23, RNA in situ) PMID:21267068; 1 more
- Smurf1: (TS28, knock-in reporter) PMID:24194600
- Zfhx2 (zinc finger homeobox 2): (TS28, northern) PMID:16257534
- Fbxl22 (F-box and leucine-rich repeat protein 22): (TS28, knock-in reporter) PMID:24194600; (TS23, RNA in situ) PMID:21267068
- Rbm4: (TS22, RNA in situ) PMID:14681479
- Parva: (TS22, RNA in situ) PMID:14681479
- Tlr2: (TS28, RT-PCR)
- Trip6: (TS28, northern) PMID:10826496
- Lif: (TS28, RNase protection) PMID:7689430
- Atp5f1a: (TS28, western) PMID:23889209; (TS22, RNA in situ) PMID:14681479
- Ptk6: (TS25, RNA in situ) PMID:7838533
- Ccdc88c (coiled-coil domain containing 88C): (TS28, knock-in reporter) PMID:24194600
- Tle5: (TS22, RNA in situ) PMID:14681479
- Plcd3: (TS22, RNA in situ) PMID:14681479
- Zfp420: (TS28, knock-in reporter) PMID:24194600
- Eaf1: (TS28, knock-in reporter) PMID:24194600
- Hibadh: (TS28, knock-in reporter) PMID:24194600
- Gba1: (TS27, RNA in situ) PMID:11749048
- Gstp2: (TS22, RNA in situ) PMID:14681479
- Ehmt2: (TS22, RNA in situ) PMID:14681479
- Il34: (TS28, RT-PCR) PMID:20504948
- Ttc9: (TS28, western) PMID:22917536; (TS26, western) PMID:22917536
- Mthfd2l (methylenetetrahydrofolate dehydrogenase (NADP+ dependent) 2-like): (TS28, knock-in reporter) PMID:24194600
- Hsd17b12: (TS22, RNA in situ) PMID:14681479
- Nkx2-4: (TS22, RNA in situ) PMID:14681479
- Crkl: (TS28, western) PMID:7478571
- Cdk14: (TS22, RNA in situ) PMID:14681479
- Slc26a2: (TS22, RNA in situ) PMID:14681479; (TS23, RNA in situ) PMID:21267068
- Ube4b: (TS22, RNA in situ) PMID:14681479
- Sema5a: (TS22, RNA in situ) PMID:14681479; (TS28, RT-PCR)
- Rnf31: (TS28, knock-in reporter) PMID:24194600
- Akr1c14 (aldo-keto reductase family 1, member C14): (TS28, knock-in reporter) PMID:24194600
- Ugt1a2: (TS22, RNA in situ) PMID:14681479
- Srsf11: (TS28, knock-in reporter) PMID:24194600
- Slc39a1: (TS22, RNA in situ) PMID:14681479; (TS28, RT-PCR) PMID:14525987; 1 more
- Etfa: (TS22, RNA in situ) PMID:14681479
- Slc17a5: (TS24, immunohistochemistry) PMID:16023578
- B4galt6 (UDP-Gal:betaGlcNAc beta 1,4-galactosyltransferase, polypeptide 6): (TS23, RNA in situ) PMID:21267068; (TS22, RNA in situ) PMID:14681479
- Ctxn1: (TS23, RNA in situ) PMID:21267068
- Ncf4: (TS28, knock-in reporter) PMID:24194600
- Slc39a8: (TS28, knock-in reporter) PMID:24194600
- Wnt7b: (TS22, RNA in situ) PMID:17953485; (TS22, RNA in situ) PMID:14681479
- Rgs4: (TS28, RT-PCR)
- Rab5a: (TS28, knock-in reporter) PMID:24194600
- Nagk: (TS28, knock-in reporter) PMID:24194600
- Usp22 (ubiquitin specific peptidase 22): (TS28, knock-in reporter) PMID:24194600; (TS28, northern) PMID:16378762
- Anxa1: (TS23, RNA in situ) PMID:21267068
- Prkcsh: (TS28, knock-in reporter) PMID:24194600
- Pygo2: (TS28, knock-in reporter) PMID:24194600; (TS28, northern) PMID:15234002
- Cxcr3: (TS28, RT-PCR)
- Cdc7: (TS28, northern) PMID:9722556; (TS23, RNA in situ) PMID:21267068
- Asah2: (TS28, northern) PMID:14557071
- Ier5l: (TS23, RNA in situ) PMID:21267068
- Percc1: (TS22, RNA in situ) PMID:31217582
- Ednrb: (TS28, RT-PCR) PMID:10194519; (TS19, RNA in situ) PMID:12574515; 1 more
- Gjb3: (TS23, RNA in situ) PMID:21267068; (TS28, knock-in reporter) PMID:24194600
- Bmpr2: (TS17, RNA in situ) PMID:19393343
- Rfc1: (TS28, knock-in reporter) PMID:24194600
- Meltf: (TS28, RT-PCR) PMID:15716025
- Celf3: (TS23, RNA in situ) PMID:21267068
- Lpar6: (TS28, knock-in reporter) PMID:24194600
- Scx: (TS21, RT-PCR) PMID:16971476
- Nbea: (TS28, RT-PCR) PMID:15071111
- Bag3: (TS28, knock-in reporter) PMID:24194600
- Slc9b2 (solute carrier family 9, subfamily B (NHA2, cation proton antiporter 2), member 2): (TS28, knock-in reporter) PMID:24194600; (TS23, RNA in situ) PMID:21267068
- Nfkb1: (TS22, RNA in situ) PMID:14681479; (TS23, RNA in situ) PMID:21267068
- Tmem151b: (TS28, knock-in reporter) PMID:24194600
- Igsf5: (TS28, RT-PCR) PMID:12466854; (TS22, RNA in situ) PMID:14681479; 1 more
- Adk: (TS23, RNA in situ) PMID:21267068; (TS22, RNA in situ) PMID:14681479
- Alg8: (TS22, RNA in situ) PMID:14681479
